Phenotype: Salivary gland neoplasm
Species: Homo sapiens
Database: Human Phenotype Ontology gene annotations
Description: A tumor (abnormal growth of tissue) of a salivary gland.
Identifier: HP:0100684
Synonyms: Salivary gland neoplasia
Parent terms: is a Abnormal salivary gland morphology; is a Neoplasm of the oral cavity
Child terms with annotated genes: Salivary gland oncocytoma (2); Salivary basal cell adenoma (1)

Genes with this phenotype in their diseases (10):
- KRAS (KRas proto-oncogene, GTPase): Lynch syndrome (ORPHA:144, occasional)
- MSH6 (mutS homolog 6): Lynch syndrome (ORPHA:144, occasional)
- EPCAM (epithelial cell adhesion molecule): Lynch syndrome (ORPHA:144, occasional)
- PLAG1 (PLAG1 zinc finger): pleomorphic adenoma (OMIM:181030)
- TGFBR2 (transforming growth factor beta receptor 2): Lynch syndrome (ORPHA:144, occasional)
- MLH1 (mutL homolog 1): Lynch syndrome (ORPHA:144, occasional)
- PIK3CA (phosphatidylinositol-4,5-bisphosphate 3-kinase catalytic subunit alpha): Lynch syndrome (ORPHA:144, occasional)
- MSH2 (mutS homolog 2): Lynch syndrome (ORPHA:144, occasional)
- PMS2 (PMS1 homolog 2, mismatch repair system component): Lynch syndrome (ORPHA:144, occasional)
- PMS1 (PMS1 homolog 1, mismatch repair system component): Lynch syndrome (ORPHA:144, occasional)

Further genes annotated to more specific terms (3):
- FLCN (folliculin)
- PRDM10 (PR/SET domain 10)
- AKT1 (AKT serine/threonine kinase 1)
